Organism: Homo sapiens
Source: DisGeNET, all sources
Class: Disease or Syndrome

Score 0.3 or more (1):
- HLA-DPB1 (major histocompatibility complex, class II, DP beta 1)

Score below 0.1, mostly text-mined (25):
TNF, TGFB1, NAT2, CEL, CCR5, CTLA4, FCGR3A, FCGR3B, FGF2, FOLH1, GSTT1, HLA-DPA1, HLA-DRB1, HLA-DRB3, IL1A, IL9, IL9R, ITGAL, ITGB2, PMP22, TRBV20OR9-2, UCHL1, SLC27A5, BTNL2, PARP9

Disease: Chronic berylliosis
UMLS: C0221052
